Mesenchymal cell, Lung, Non-Small Cell Lung Cancer
Homo sapiens, CellMarker 2.0

Cell Ontology: CL:0008019
Papers: CD45 + CD326 + Cells are Predictive of Poor Prognosis in Non-Small Cell Lung Cancer Patients. Clinical cancer research : an official journal of the American Association for 2019 (PMID 31383733)
Tissue: Lung
Condition: Non-Small Cell Lung Cancer

Marker genes (1):
- PTPRC (protein tyrosine phosphatase receptor type C): reported as CD45; experiment (PMID 31383733)
